microRNA: hsa-miR-129-5p
Species: Homo sapiens
Database: miRecords validated targets

Validated targets (12):
- AGO3 (argonaute RISC catalytic component 3): PMID 18189265
- TNPO1 (transportin 1): PMID 19487295
- FNDC3B (fibronectin type III domain containing 3B): PMID 19487295
- PDS5A (PDS5 cohesin associated factor A): PMID 19487295
- SOX4 (SRY-box transcription factor 4): PMID 19887623
- CDK6 (cyclin dependent kinase 6): PMID 20404570
- CAMTA1 (calmodulin binding transcription activator 1): PMID 18189265
- TP53INP1 (tumor protein p53 inducible nuclear protein 1): PMID 19487295
- ETV6 (ETS variant transcription factor 6): PMID 19487295
- GALNT1 (polypeptide N-acetylgalactosaminyltransferase 1): PMID 19487295
- ZFP91 (ZFP91 zinc finger protein, atypical E3 ubiquitin ligase): PMID 19487295
- BMPR2 (bone morphogenetic protein receptor type 2): PMID 19487295
